GW856804X
Homo sapiens, DSigDB

Evidence: kinase inhibitor profiling, GSK panel

Targets (9):
- ABL1 (ABL proto-oncogene 1, non-receptor tyrosine kinase): 7.61% of control activity at 1uM; 6.09% of control activity at 1uM; 6.45% of control activity at 1uM; 12.43% of control activity at 1uM
- EPHA2 (EPH receptor A2): 10.3% of control activity at 1uM
- EPHA4 (EPH receptor A4): 7.95% of control activity at 1uM
- EPHB2 (EPH receptor B2): 11.31% of control activity at 1uM
- EPHB4 (EPH receptor B4): 12.91% of control activity at 1uM
- KIT (KIT proto-oncogene, receptor tyrosine kinase): 1.93% of control activity at 1uM
- MAP4K4 (mitogen-activated protein kinase kinase kinase kinase 4): 7.4% of control activity at 1uM
- MINK1 (misshapen like kinase 1): 8.4% of control activity at 1uM
- TXK (TXK tyrosine kinase): 8.41% of control activity at 1uM
